Organism: Xenopus tropicalis
Source: Gene Ontology annotations
Aspect: biological process
Evidence codes: IBA biological aspect of ancestor; IEA electronic annotation

Genes annotated directly (2):
- cln3 (ceroid-lipofuscinosis, neuronal 3): involved in, IBA
- slc7a11 (solute carrier family 7 member 11): acts upstream of or within, IEA

GO term: lysosomal lumen pH elevation
Any process that increases the pH of the lysosomal lumen, corresponding to a decrease in hydrogen ion concentration.
Identifier: GO:0035752
Synonyms: lysosome pH elevation
Parent terms: is a intracellular pH elevation
